protein localization to ciliary transition zone
Sus scrofa, Gene Ontology annotations

A process in which a protein is transported to, or maintained in, a location within a ciliary transition zone.

Identifier: GO:1904491
Synonyms: protein localisation in ciliary transition zone; protein localisation to ciliary transition zone; protein localization in ciliary transition zone
Parent terms: is a protein localization to cilium
Aspect: biological process
Evidence codes: IBA biological aspect of ancestor; IEA electronic annotation

Genes annotated directly (6):
- TCTN1 (tectonic family member 1): involved in, IBA; IEA
- TCTN2 (tectonic family member 2): involved in, IBA; IEA
- TMEM107 (transmembrane protein 107): involved in, IBA; IEA
- MAPK15 (mitogen-activated protein kinase 15): involved in, IEA
- LOC102166225 (nephrocystin-4): involved in, IBA
- CC2D2A (coiled-coil and C2 domain containing 2A): involved in, IEA
